Organism: Homo sapiens
Source: Gene Ontology annotations
Aspect: molecular function
Evidence codes: IBA biological aspect of ancestor; IDA direct assay; IEA electronic annotation; IMP mutant phenotype; ISS sequence or structural similarity; NAS non-traceable author statement; TAS traceable author statement

Genes annotated directly (9):
- GPR141 (G protein-coupled receptor 141): enables, IEA
- GPR183 (G protein-coupled receptor 183): enables, IDA PMID:21796212; IDA PMID:22875855; IDA PMID:22930711; IMP PMID:24678947; 2 more
- OSBP: enables, TAS PMID:1970801
- OSBPL5: enables, NAS PMID:10588946
- VDAC2 (voltage dependent anion channel 2): enables, ISS
- RORC (RAR related orphan receptor C): enables, IDA PMID:19965867; IBA
- INSIG1 (insulin induced gene 1): enables, IDA PMID:32322062
- RORA (RAR related orphan receptor A): enables, IDA PMID:19965867; IBA
- INSIG2 (insulin induced gene 2): enables, IDA PMID:17428920; IDA PMID:32322062

Genes annotated directly: enables, ISS; IEA (7):
VDAC1, EPHX1, TMEM97, CAV1, SMO, GAS1, VMA12

Complexes and other annotated entities (4):
- RXRbeta-LXRalpha nuclear hormone receptor complex: enables, NAS PMID:25271621
- RXRalpha-LXRalpha nuclear hormone receptor complex: enables, NAS PMID:25271621
- RXRbeta-LXRbeta nuclear hormone receptor complex: enables, NAS PMID:25271621
- RXRalpha-LXRbeta nuclear hormone receptor complex: enables, NAS PMID:25271621

GO term: oxysterol binding
Binding to oxysterol, an oxidized form of cholesterol.
Identifier: GO:0008142
Parent terms: is a sterol binding
